Organism: Homo sapiens
Source: CellMarker 2.0
Tissue: Breast
Condition: Breast cancer

Marker genes (1):
- PECAM1 (platelet and endothelial cell adhesion molecule 1): reported as CD31; experiment (PMID 30361447)

Cell type: Endothelial cell, Breast, Breast cancer
Cell Ontology: CL:0000115
Papers: Homophilic CD44 Interactions Mediate Tumor Cell Aggregation and Polyclonal Metastasis in Patient-Derived Breast Cancer Models. Cancer discovery 2019 (PMID 30361447)
